Set: PWP2
Species: Homo sapiens
Database: Harmonizome dataset Hub Proteins Protein-Protein Interactions
Description: PWP2 periodic tryptophan protein homolog (yeast).  (NCBI Entrez Gene Database, 5822)
Link: http://www.ncbi.nlm.nih.gov/gene/5822
Set type: hub protein
Association: protein-hub protein associations from aggregated protein-protein interaction data
Measurement: association by data aggregation

Genes (65):
- AATF (apoptosis antagonizing transcription factor)
- ABCC8 (ATP binding cassette subfamily C member 8)
- ATP6V1B1 (ATPase H+ transporting V1 subunit B1)
- BMS1 (BMS1 ribosome biogenesis factor)
- BYSL (bystin like)
- CD40LG (CD40 ligand)
- DDX52 (DExD-box helicase 52)
- DHX15 (DEAH-box helicase 15)
- DIP2A (DIP2 acetate--CoA ligase A)
- DKC1 (dyskerin pseudouridine synthase 1)
- DNAJB1 (DnaJ heat shock protein family (Hsp40) member B1)
- EMC8 (ER membrane protein complex subunit 8)
- EMG1 (EMG1 N1-specific pseudouridine methyltransferase)
- ESF1 (ESF1 nucleolar pre-rRNA processing protein)
- FAF1 (Fas associated factor 1)
- HAS1 (hyaluronan synthase 1)
- HEATR1 (HEAT repeat containing 1)
- IMP3 (IMP U3 small nucleolar ribonucleoprotein 3)
- IMP4 (IMP U3 small nucleolar ribonucleoprotein 4)
- KRR1 (KRR1 small subunit processome component)
- MPHOSPH10 (M-phase phosphoprotein 10)
- NABP1 (nucleic acid binding protein 1)
- NOL6 (nucleolar protein 6)
- NOP14 (NOP14 nucleolar protein)
- NOP56 (NOP56 ribonucleoprotein)
- NOP58 (NOP58 ribonucleoprotein)
- NSMCE3 (NSE3 component of SMC5/6 complex)
- PDCD11 (programmed cell death 11)
- PNO1 (partner of NOB1 homolog)
- PWP2 (PWP2 small subunit processome component)
- RO60 (Ro60, Y RNA binding protein)
- RPL27A (ribosomal protein L27a)
- RPL3 (ribosomal protein L3)
- RPL36A (ribosomal protein L36a)
- RPL7A (ribosomal protein L7a)
- RPL7AP7 (ribosomal protein L7a pseudogene 7)
- RPLP0 (ribosomal protein lateral stalk subunit P0)
- RPS13 (ribosomal protein S13)
- RPS17P2 (ribosomal protein S17 pseudogene 2)
- RPS17P3 (ribosomal protein S17 pseudogene 3)
- RPS3 (ribosomal protein S3)
- RPS5 (ribosomal protein S5)
- RPS7 (ribosomal protein S7)
- RRP12 (ribosomal RNA processing 12 homolog)
- RRP9 (ribosomal RNA processing 9, U3 small nucleolar RNA binding protein)
- RSL1D1 (ribosomal L1 domain containing 1)
- SEC62 (SEC62 preprotein translocation factor)
- SPSB1 (splA/ryanodine receptor domain and SOCS box containing 1)
- SRFBP1 (serum response factor binding protein 1)
- TBL3 (transducin beta like 3)
- TELO2 (telomere maintenance 2)
- TOM1L1 (target of myb1 like 1 membrane trafficking protein)
- TOP1 (DNA topoisomerase I)
- TRIM21 (tripartite motif containing 21)
- TRIP4 (thyroid hormone receptor interactor 4)
- TXNL4A (thioredoxin like 4A)
- USP36 (ubiquitin specific peptidase 36)
- USP7 (ubiquitin specific peptidase 7)
- UTP15 (UTP15 small subunit processome component)
- UTP18 (UTP18 small subunit processome component)
- UTP20 (UTP20 small subunit processome component)
- UTP4 (UTP4 small subunit processome component)
- UTP6 (UTP6 small subunit processome component)
- WDR36 (WD repeat domain 36)
- WDR46 (WD repeat domain 46)
